RNA polymerase III transcription factor complex (GO:0090576)
Danio rerio, FishEnrichr library GO Cellular Component 2018

Set type: genes annotated to a Gene Ontology cellular component

Genes (9):
gtf3c2, gtf3c3, gtf3c4, gtf3c5, gtf3c6, tbp, tbpl1, tbpl2, zgc:162472
